abnormal milk zinc level
Mus musculus, Mouse Genome Informatics, Mammalian Phenotype annotations of single-gene genotypes

any anomaly in the concentration of zinc in milk

Identifier: MP:0020894
Parent terms: is a abnormal milk mineral level; is a abnormal zinc level

Genes whose perturbation gives this phenotype (1):
- Slc30a4 (solute carrier family 30 (zinc transporter), member 4): Slc30a4<lm>/Slc30a4<lm> PMID:619449
